GO term: negative regulation of skeletal muscle tissue development
Species: Mus musculus
Database: Gene Ontology annotations
Description: Any process that stops, prevents, or reduces the frequency, rate or extent of skeletal muscle tissue development.
Identifier: GO:0048642
Synonyms: down regulation of skeletal muscle development; down-regulation of skeletal muscle development; downregulation of skeletal muscle development
Parent terms: is a negative regulation of striated muscle tissue development; is a regulation of skeletal muscle tissue development
Regulates: negatively regulates skeletal muscle tissue development
Aspect: biological process
Evidence codes: IDA direct assay; IEA electronic annotation; IGI genetic interaction; IMP mutant phenotype; ISO sequence orthology; ISS sequence or structural similarity

Genes annotated directly (7):
- Nras (Nras proto-oncogene, GTPase): acts upstream of or within, IDA PMID:20534588; IGI with Mir214 PMID:20534588
- Tgfb1 (transforming growth factor, beta 1): involved in, ISS; IEA; ISO
- Tsc22d3 (TSC22 domain family, member 3): acts upstream of or within, IDA PMID:20124407
- Twist1 (twist basic helix-loop-helix transcription factor 1): acts upstream of or within, IDA PMID:7664846; IDA PMID:7958419
- Usp19 (ubiquitin specific peptidase 19): involved in, IMP PMID:21971047
- Usp2 (ubiquitin specific peptidase 2): involved in, ISO
- Ybx3 (Y box protein 3): acts upstream of or within, IDA PMID:18676817
